Organism: Homo sapiens
Source: miEAA, miRPathDB GO Cellular component mature

microRNAs (4):
- hsa-miR-4723-5p
- hsa-miR-6835-3p
- hsa-miR-6870-5p
- hsa-miR-7111-5p

microRNA set: SAGA complex
